Organism: Homo sapiens
Source: Enrichr library GO Biological Process 2026
Set type: genes annotated to a Gene Ontology biological process
Resource: http://www.geneontology.org/

Genes (15):
AGPAT1 AGPAT2 AXL CD74 DHX9 GAS6 IFIH1 IL7 LRRC70 MAVS RIGI TAF9 TRIM44 TSLP WNT5A

Gene set: Positive Regulation of Response to Cytokine Stimulus (GO:0060760)
